liothyronine
Homo sapiens, DrugCentral

Targets (22):
- ADORA1 (adenosine A1 receptor): pKi 6.62; gpcr
- CYP2C9 (cytochrome P450 family 2 subfamily C member 9): pEC50 6.301; enzyme
- GABRA1 (gamma-aminobutyric acid type A receptor subunit alpha1): pIC50 4.64; ion channel
- GABRA2 (gamma-aminobutyric acid type A receptor subunit alpha2): pIC50 4.64; ion channel
- GABRA3 (gamma-aminobutyric acid type A receptor subunit alpha3): pIC50 4.64; ion channel
- GABRA4 (gamma-aminobutyric acid type A receptor subunit alpha4): pIC50 4.64; ion channel
- GABRA5 (gamma-aminobutyric acid type A receptor subunit alpha5): pIC50 4.64; ion channel
- GABRA6 (gamma-aminobutyric acid type A receptor subunit alpha6): pIC50 4.64; ion channel
- GABRB1 (gamma-aminobutyric acid type A receptor subunit beta1): pIC50 4.64; ion channel
- GABRB2 (gamma-aminobutyric acid type A receptor subunit beta2): pIC50 4.64; ion channel
- GABRB3 (gamma-aminobutyric acid type A receptor subunit beta3): pIC50 4.64; ion channel
- GABRD (gamma-aminobutyric acid type A receptor subunit delta): pIC50 4.64; ion channel
- GABRE (gamma-aminobutyric acid type A receptor subunit epsilon): pIC50 4.64; ion channel
- GABRG1 (gamma-aminobutyric acid type A receptor subunit gamma1): pIC50 4.64; ion channel
- GABRG2 (gamma-aminobutyric acid type A receptor subunit gamma2): pIC50 4.64; ion channel
- GABRG3 (gamma-aminobutyric acid type A receptor subunit gamma3): pIC50 4.64; ion channel
- GABRP (gamma-aminobutyric acid type A receptor subunit pi): pIC50 4.64; ion channel
- GABRQ (gamma-aminobutyric acid type A receptor subunit theta): pIC50 4.64; ion channel
- PCNA (proliferating cell nuclear antigen): pIC50 5.44; nuclear other
- THAP1 (THAP domain containing 1): pEC50 9; unclassified
- THRA (thyroid hormone receptor alpha): agonist; mechanism of action; pKd 10.24; nuclear hormone receptor
- THRB (thyroid hormone receptor beta): agonist; mechanism of action; pKi 10.1; nuclear hormone receptor
